Factor: Ctnnb1 (catenin beta 1)
Species: Mus musculus
Database: ChIP-Atlas target genes
Method: ChIP-seq peaks within 1 kb of the transcription start site, averaged over public experiments; at most 1,000 genes are listed

Genes ranked by mean peak score (1000):
Sp5, Sprr2a3, Sprr2a2, Sprr2a1, Amotl2, Cdx1, Wnt6, Asmt, Axin2, Znrf3, Rgs12, Ptk7, Igdcc3, Il17rd, Smad3, Oasl1, Rif1, T, Arl2, Gtf2b, Cdk5r1, Foxp1, Fzd10, Lin28a, Klf4,
Cep112, Ifitm1, Usp31, Hoxb1, Psmb5, Avpr1b, Slmap, Vrtn, Thoc1, Wnt5b, Zfp672, Chrna9, Hoxa4, Tnfrsf19, Zfp142, Bcs1l, Cradd, Hoxb4, Nr4a1, Ormdl3, Tpgs1, Mmp21, Pim1, Set, Zfp9,
Cep55, Pou5f1, Spink10, Fbxo38, Hjurp, A730008H23Rik, Txndc15, Napepld, Uqcc6, Chst15, Zcrb1, Pphln1, Nkx6-1, Slx4ip, Mkks, Atp6v1c2, Snx17, Eif2b4, Mcc, Terf1, Unc13d, Gjc1, Sspn, Fzd2, Myo10,
Prpsap1, Col13a1, Inf2, Atg4c, Rps29, Septin9, Mllt6, Siral2, Dkk4, Cxxc1, Sfi1, Wwtr1, Eps8, Tcf7, Hoxa9, Raph1, Sulf1, Fbxl2, Msgn1, Sh3bp5l, Plcxd1, Uqcrh, Lrrc41, Zmynd8, Kat7,
Pura, Zswim6, Prkcsh, Odad3, Tcf20, Gramd1a, Tomm40l, Scrt2, Apoa2, Igf2bp3, Asb8, Prepl, Camkmt, Dynlt2a2, Dynlt2a3, Hacd3, Nr3c1, Magi1, Spag9, Usf1, Tmbim4, 1700008O03Rik, Zfp532, Rpl22, Dusp5,
Mbd6, Tcte3, Cdk5rap2, Btla, Gpr176, Bpifb5, Psmd3, Eapp, Rel, Rab7, Efemp1, Lsm14b, Ddx20, Crebzf, Pkm, Samtor, Srsf7, Ermardl1, Rictor, Ptma, Cuedc2, Cnpy1, Irgm1, Exosc2, Lpar1,
Lemd2, Wnt8a, Farsa, Slc16a9, Tor1a, Emid1, Gtf3c6, Ermard, Hacd2, Ermardl2, 1700113H08Rik, Srrm4, H3c6, Dars2, Tob1, Hmga1, Lhx4, Pnpla3, Ankmy1, H4f16, Erdr1x, Cyb5r4, Mtf2, Hmga1b, Nin,
Fam53c, Cma2, Ccdc124, Szrd1, Hes1, Nabp2, Lrtm1, G3bp1, Snrpb2, Zfp524, Fiz1, N4bp2, Gjb2, Fam110d, Nr1d1, Krtap1-5, Gadd45g, Grcc10, Wfikkn1, Mcpt9, Lgr5, Ism2, Arid5a, Dennd6b, Mettl25,
Ccdc59, Prkaa1, Creld2, Alg12, Slc7a2, Pcmt1, Mrnip, Klf13, Fasn, Tex14, Rpe, Fip1l1, Etv6, Mlst8, Arhgef5, Coq2, Mug1, H3c7, Ogt, Glul, Cp, Atp11b, H4c3, Csnk1a1, H3f3b,
Thra, H4c11, Sh3kbp1, Zbed3, H2bc9, Marcksl1, Hoxc5, Ndufb5, Mrpl47, H4c14, Fam117a, H4c4, Phf10, Zfp354b, Supt5, Cd38, Calm1, Neurog1, Knstrn, Rev1, Ttc3, Pigp, Lims1, Mb21d2, Atp1b1,
Pdcd5, Ccn2, Fstl1, Cdkn2aip, Plekhg2, Lats1, Palb2, Dctn5, Slc2a3, Col18a1, Khdc4, Caprin2, Ccdc194, Kcnip4, Ccnd1, Ralgps2, Aebp1, Gucy2g, Fus, Slc16a1, Trim41, Nf2, Csrnp2, Tmem65, H1f2,
Ptms, Fnip1, Ambra1, Mylk3, Ifngr2, H3c3, Atl2, Homer3, Tnks2, Rerg, Ctnnb1, Khsrp, Dclk1, Map1lc3b, Rpl3, Bcat1, Hsp90aa1, Rbm25, Disp1, Med12, Mpp2, Trim71, Yipf5, H2bc6, Lsm5,
Ppfibp2, Nr6a1, Ncam1, Ptcd1, Cpsf4, Utp14b, Srp72, Acsl3, Dnaja1, Zfp12, Aunip, Pbld2, Hnrnph3, Sec31a, Snx5, Mgme1, Rplp0, Vps28, Cdk12, Hnrnpab, Runx2, Atf4, Frmd6, Nacc1, Apoc2,
Shc4, Wnk4, Trim28, Amdhd2, Spred1, Rab8b, Selenov, Rnf19b, Sumf1, Inava, Fsip1, Tnrc6c, Nadk, Vamp4, Nabp1, Skp1, Dync2i2, Akt2, Daxx, Syt13, Hes3, Arl6ip1, Smad5, H1f3, Zfp827,
Fmn1, Angpt1, Tbc1d17, Akt1s1, H3c13, H2bc18, Amd2, Amd1, Hoxb9, Rnf182, Trmt9b, Arhgap10, Colec12, Ino80, H3c2, Hinfp, Mphosph9, Cluh, Mtrfr, Osbp, Gpx1, Eif4g2, Por, Mknk2, Atoh8,
Polg2, Adam5, Odc1, H1f4, Sacs, Fam169b, Eef1a1, Shld1, Nrep, Poldip3, Tfrc, Rps20, Ech1, Sdr42e1, H3c8, Kdm5b, Slbp, Sirt1, Sh2b1, Tuba1a, Pccb, Cd164, Ddx5, Elk4, Dusp1,
Mad2l2, Draxin, Rcn2, Urgcp, Prdx1, H2bc12, H2ac12, Polr2a, Dnah8, Larp4, Kremen2, Gtf2a1, Map2k6, Hspa5, Trappc2b, Rbsn, Nme5, H2ax, Meis2, Znrf1, Ifrd1, Smyd2, Stra6, Zfp37, H2bc21,
H2ac20, Ercc2, Frzb, Mad1l1, Gm2237, Exoc2, Cep95, Ap2a2, Ifitm7, Bmerb1, Emilin2, Crybb1, Sdc4, Pip5k1c, Mylip, Rimklb, Rbm39, Srsf2, Mobp, Mfsd11, H4c12, Scmh1, Arl15, Pdlim7, Sgpl1,
Cpsf4l, Ctsl, Adipor2, Bcam, Akap13, Mat2a, Cdcp3, H4c9, H2ac21, Ppme1, C2cd3, Aox1, Socs2, Ptprs, Pxn, Jakmip1, Pkp2, Zfp382, Rps27rt, Rab13, Dmp1, Nkd1, Slc20a1, Pkdcc, Rcc1l,
Npas3, Arhgap33, Rdm1, Fnta, Rwdd1, H2bc4, H2ac6, Itprid2, Fam107b, Dgkz, Pdpk1, Ltbp1, Zyg11a, Hexim1, Ubb, Slc35f5, Snrpa1, Cd53, Rab5b, Errfi1, Ncaph, Dyrk2, Sumf2, Azin1, Nfe2l2,
Upp2, H3c11, Rrn3, Dapk3, Tpt1, Srsf3, Myorg, Hdac7, Shb, Usp22, Nucks1, Cirbp, Rbm14, Gm21992, Esyt2, Ywhae, Garin5a, Emc10, Eci1, Tmem179b, Rnf13, Ubtd2, Ubr5, Ctif, Csnk1g2,
Oxr1, Snph, B3galt4, Zmat5, H4c18, Krt23, Dmxl1, Eif4a1, Eif5, H4c8, Ctxn1, Klhdc10, Baz1b, Trim33, Zfp318, Taf4, Top1, A430005L14Rik, Tmem40, Hspa8, Taok1, Rfk, Mdk, Ahcyl2, Tmcc1,
Gm8439, Rock2, Gjb4, Fem1al, Usp47, Slc25a39, Slco5a1, Sgf29, H3c10, Tubb6, Ptov1, Jak2, H2ac19, H2ac18, Arrdc2, Ist1, Kmt5b, Cd24a, H3c4, Ubqln1, Psors1c2, Kbtbd3, Aasdhppt, Ubc, Sh3glb1,
Qrich1, Phospho1, Lcor, Ptpn2, Kansl1, Slc9a1, Srsf6, Dynll2, Sp2, Zfp568, Mat2b, Ftdc2, Opn3, Cltc, Or5c1, Prdm10, Ing1, Yars1, S100pbp, Usf3, Ccnd2, Tcea1, Rbm33, Pbk, Lox,
Dynll1, Cds2, Psmd5, Klf3, H2bc15, H2ac15, Ttpal, Nup188, Dolk, Slc17a8, Rasa2, Stmn1, Poglut2, Bivm, Dennd1b, Utp18, Msra, Mbtd1, Mpp4, Rgl1, Ddhd2, Sipa1l1, Ndufa13, Zfp428, Mt2,
Steap2, H3c15, H3c14, Pomt1, Ccdc80, Cox5a, Trmt44, Ywhaq, Cstf1, Aurka, Pglyrp1, Rpl10a, Mier3, Slc39a9, Erh, Casp12, Ier5l, Cpeb4, Phf12, Cdk17, Cbx5, Hnrnpd, Ttc32, Mpp3, Xpo6,
Washc4, Garre1, Nanos3, Hdlbp, Cox20, Zeb2, Mllt10, H2bc22, H2ac22, Cyb5r1, Nomo1, Sfpq, Npm1, Mapk14, Taf13, Sod1, Ntaq1, Wdr75, Pdf, Lcmt2, Mapda, Kansl1l, Tmem53, B3glct, Armh1,
Tsc22d1, Thbs2, Nap1l4, Itpr1, Epc1, Timmdc1, Hnrnpa2b1, Cdc42bpb, Cbx3, Sdhaf2, Raly, Cpsf7, Pnrc1, Sde2, Tent4b, Uqcr10, Septin11, Calm2, Man1a, Azin2, Nid2, Cdca7, Snx18, Zfand5, Ccdc174,
Adgrf5, Gins3, Wnt11, Mier1, Zc3h10, Usp42, Ahcyl1, Slc25a4, Dnajb9, Dcaf1, Rab34, Gm3667, Ppp1r2, Peli1, C2cd5, Actb, Tti2, Ppp2r5a, Wbp4, Nus1, Elf1, Eif1, Taf15, Ano6, Rnf38,
Notum, Frg2f1, Foxj3, Hapstr1, Gmfb, Dusp4, Abhd17a, H4c17, Sh3pxd2a, Arf3, Dux, Agfg1, Plk2, Pcbp2, Nfkbia, Snx9, Abhd2, Acot7, Rps19, Ezh2, Zfp963, Zfp1, Hsp90ab1, Rnf170, Hook3,
Fpgs, Ywhag, Tgfbr1, Ark2c, Sft2d3, Pals2, Smurf2, Pgk1, Tmc7, Vmn2r4, Plcg1, Exosc6, Morf4l1, Kbtbd6, Aktip, Tmem267, 2410002F23Rik, Atp2b1, Kdm2b, Gapvd1, Cldn4, Nufip2, Tex2, Ube2h, Pygo1,
Cdc45, Osbpl9, Bnip3, Hexim2, Tmem183a, Rrm1, Psmg1, Caprin1, Nr2c1, Gfpt2, Tspan9, Twsg1, Inafm1, Sertad2, Rpl5, Tmem131, Tlk1, Cic, Fxn, Brpf3, Ube2g1, Trim66, Rpsa, Paip2b, Map2k2,
Znfx1, Scamp3, Pcif1, H3f3a, Ldha, Tra2b, Ptpa, Crat, 4921524J17Rik, Ppm1a, Khdrbs1, Hdgf, Mmadhc, Fam89b, Baiap2, Arih1, Amacr, Trim2, Ulk2, Pla1a, Nxf1, Rnf111, H4c6, Myh9, Aff4,
Zc3h6, Syce2, Pou2f1, Ttll13, Rpl13a, Polr1d, Lnx2, Elavl2, Hdgfl3, Dennd2c, Impdh2, Yy1, Abcg2, Tfcp2l1, Rpl12, Lrsam1, Pafah1b1, Lfng, Strn, Mylpf, Ap1ar, Prr7, Nhsl1, Sptlc3, Depdc5,
Tab2, Osm, Eef2, Dedd, Zfp787, Serpinb6a, H2bc24, H2bc23, H2ac24, H2ac23, Srsf5, Tssk6, Pafah2, Nanog, Med15, Gna13, Fam107a, Cpeb2, H2bc1, H2ac1, Saxo6, Chka, Mindy2, Tfdp1, Zfp592,
Gm3411, Frat2, Rrbp1, Galnt10, Stt3b, Klf2, Grb7, H4c1, Ncoa2, Iqub, Suz12, Smad4, Rasal2, Ctbp1, Fst, Psmd7, Tcf7l1, Prrc1, Chchd2, Mycn, Gas2l3, Ube2s, Tshz3, Tcf15, Donson,
Btbd7, Ppfia4, Pik3cb, Styxl1, Mdh2, Rtn4, C1galt1, Brwd1, Raf1, Mtss2, Ganab, Cdc42, Arhgap35, Zbtb35, Rab3gap1, Mgst1, Lama5, Cenpv, Glcci1, Csrp2, Tsg101, Srsf12, Zfp598, Plin3, Tubb4b,
Ripk1, Adnp, Zdhhc5, Sgk1, Ogfod3, Hexd, Tcea3, Taf3, H6pd, Dennd6a, Btbd6, Rcc2, Fbxo30, Adamtsl4, Pacs1, Calr, Pigq, Notch2, Puf60, Akr1b1, 6430548M08Rik, Trim59, Kdm3b, Msh3, Dhfr,
Simc1, Pnisr, Plxna1, Epn1, Magi3, Ankrd12, Rpl17, Fam117b, Cct8, Setd5, H2bc13, H2ac13, Ddit4, Pcna, Lrpap1, Sowahc, Septin10, Spart, Ncor1, Rc3h2, Fubp1, Dnajb4, Taf1d, Ppp1r12c, Cdh2,
Bkgd, Luc7l2, Tmod3, Fut8, Zbtb37, Kmt5c, Tbk1, Acoxl, Zfp703, Tmsb10, Ilf3, Pdp1, Gm4791, Eif2b3, Haus1, Atp5f1a, Kctd5, Tacc1, Rce1, Yaf2, Ube2z, Selenof, Hs2st1, Etv1, Peds1
